Disease: Dyspareunia (female)
Species: Homo sapiens
Database: DisGeNET, all sources
UMLS: C0013394
Class: Disease or Syndrome

Score below 0.1, mostly text-mined (9):
CYP19A1, CLTC, ESR1, IL7, IL15, PRL, SLC4A1, TRPV1, MUC16
